Organism: Caenorhabditis elegans
Source: WormEnrichr library GO Biological Process AutoRIF
Set type: genes linked to the term through PubMed papers that mention both

Genes (90):
sbp-1 pdi-3 col-138 daf-12 grd-4 tsp-15 dpy-11 fkb-5 col-38 grl-20 rol-6 bli-4 act-1 sqt-3 col-84 nhr-23 grl-3 lrp-1 sod-1 nhr-41 cct-5 cdh-3 mab-10 rol-8 tpst-1
dbl-1 ifb-2 dpy-13 mab-5 rplp-0 nex-1 col-2 lmn-1 lon-1 bli-3 suro-1 fkb-4 col-71 asp-1 rme-2 calu-1 col-8 tpst-2 col-36 dpy-7 col-19 lin-53 gpd-2 col-121 col-41
elt-1 unc-60 dim-1 elt-3 col-17 act-4 sqt-1 lin-28 lev-11 mlt-7 lin-14 sfa-1 tbb-1 bli-5 cut-1 col-49 hsp-16.2 tbb-2 rsp-3 dpy-17 dpy-18 lec-2 col-12 duox-2 nud-1
nas-37 vit-2 lon-3 daf-16 nhr-25 bli-1 lin-29 dpy-31 daf-2 lon-8 gpd-1 fkb-3 col-63 vit-6 hsp-6

Gene set: collagen and cuticulin-based cuticle development (GO:0040002)
